Organism: Homo sapiens
Source: Probes & Drugs

Targets (22):
- NFO: biochemical pActivity 5.3
- HSD17B10 (hydroxysteroid 17-beta dehydrogenase 10): biochemical pActivity 4.6
- KDM4E (lysine demethylase 4E): biochemical pActivity 4.55
- SMN1 (survival of motor neuron 1, telomeric): biochemical pActivity 5.5
- PMP22 (peripheral myelin protein 22): biochemical pActivity 4.07
- GMNN (geminin DNA replication inhibitor): biochemical pActivity 4.9
- BLM (BLM RecQ like helicase): biochemical pActivity 4.9
- THPO (thrombopoietin): biochemical pActivity 7.0
- CHRM1 (cholinergic receptor muscarinic 1): biochemical pActivity 7.45
- PKM (pyruvate kinase M1/2): biochemical pActivity 4.9
- MEN1 (menin 1): biochemical pActivity 4.8
- MAPT (microtubule associated protein tau): biochemical pActivity 4.5
- ALDH1A1 (aldehyde dehydrogenase 1 family member A1): biochemical pActivity 4.4
- TP53 (tumor protein p53): biochemical pActivity 4.95
- FBXO3 (F-box protein 3): biochemical pActivity 4.65
- HPGD (15-hydroxyprostaglandin dehydrogenase): biochemical pActivity 4.5
- KMT2A (lysine methyltransferase 2A): biochemical pActivity 4.8
- RORC (RAR related orphan receptor C): biochemical pActivity 4.95
- NPC1 (NPC intracellular cholesterol transporter 1): biochemical pActivity 5.84
- CYP3A4 (cytochrome P450 family 3 subfamily A member 4): biochemical pActivity 5.4
- PHKA2 (phosphorylase kinase regulatory subunit alpha 2): biochemical pActivity 4.9
- RAB9A (RAB9A, member RAS oncogene family): biochemical pActivity 5.89

Compound: BF-170
